Disease: Carpenter syndrome 2
Species: Mus musculus
Database: Alliance of Genome Resources disease annotations
Description: A Carpenter syndrome characterized by multisuture craniosynostosis and polysyndactyly of the hands and feet, in association with abnormal left-right patterning and other features, most commonly obesity, umbilical hernia, cryptorchidism, and congenital heart disease that has material basis in homozygous or compound heterozygous mutation in the MEGF8 gene on chromosome 19q13.
Identifier: DOID:0061099
Synonyms: CRPT2; MEGF8-RELATED CARPENTER SYNDROME
Parent terms: is a autosomal recessive disease; is a Carpenter syndrome
Evidence codes: IEA electronic annotation

Associated genes (1):
- Megf8 (multiple EGF-like-domains 8): implicated via orthology, IEA based on MEGF8 (Hsa)
